# Spasticity, CTCAE

Organism: Homo sapiens
Source: DisGeNET, all sources
Class: Finding

Score 0.3 or more (4):
EIF2B5 PQBP1 ACTL6B SPAST

Score 0.1 to 0.3 (473):
AARS1, ACAT1, AGA, ALDH3A2, AMPD2, ANG, ANK3, ANXA11, ARF1, ARSA, ASPA, ATM, ATP6V1A, ATP6V1E1, ATP7A, ATRX, KIF1A, BCS1L, CFAP410, CACNA1A, CACNA1B, CAMK2A, CCNF, ENTPD1, CLTC,
COL4A1, COL4A2, COX10, COX15, CSF1R, CTNNB1, CTSD, CYP27A1, DAO, DARS1, DCTN1, DCX, DDB2, DDX3X, TIMM8A, DHCR24, DHPS, DLD, DNM1, DYNC1I2, DNMT1, ECHS1, EEF1A2, EIF2B1, ELN,
EML1, EPHA4, EPRS1, ERBB4, ERCC2, ERCC3, ERCC4, ERCC5, ERCC6, EZH2, FGF12, FGFR1, FOXG1, FXN, FTL, FUS, GABRB2, GABRG2, GBA1, GBE1, GCDH, GFAP, GJA1, GLE1, GLRA1,
GLRB, GNAO1, GRIA3, GRIK2, GRIN1, GRIN2B, GRIN2D, GTF2E2, GTF2I, HTT, HLA-DQB1, HLA-DRB1, HMGCL, HNMT, HNRNPA1, HPRT1, NDST1, IREB2, KCNA1, KCNA2, KCNB1, KIF11, KRAS, L1CAM, LIMK1,
LMNB1, MAN2B1, MECP2, ATXN3, MT-ATP6, MT-ND1, MT-ND2, MT-ND3, MT-ND4, MT-ND5, MT-ND6, MT-TF, MT-TI, MT-TK, MT-TL1, MT-TP, MT-TV, MT-TW, MYO5A, NAGA, NDUFA6, NDUFB8, NDUFS2, NDUFS4, NDUFV2,
NEFH, NEK1, NEUROD2, NOTCH3, NPC1, NTRK2, OPHN1, PRKN, CHMP1A, PDCD1, PEX1, PEX6, PEX7, PEX10, PEX12, PEX13, PEX14, PFN1, PIGA, PIGC, EXOSC9, PODXL, PON1, PON2, PON3,
PPP3CA, PPT1, PRNP, PRPH, HTRA1, PSAP, PEX19, PEX2, PEX5, ALDH18A1, RAB27A, RARS1, RFC2, CLIP1, SARS1, ATXN1, ATXN2, ATXN7, ATXN8OS, SCN1B, SCN2A, SCN3A, SCN8A, SDHA, SDHD,
ST3GAL3, SLC1A2, SLC2A1, SLC2A3, SLC6A8, SMPD1, SNCA, SOD1, SON, SOX10, SPR, SPTBN2, CDKL5, STXBP1, ABCC8, SURF1, TAF2, TBP, TCF20, TPI1, TTR, TYROBP, UBTF, UCHL1, VCP,
EZR, CLIP2, XPA, XPC, YWHAG, RNF113A, EPM2A, TUSC3, NUP214, AP3B2, GAN, TAF15, KDM5C, LAGE3, PLA2G6, PRSS12, PEX3, CNTNAP1, IKBKG, DEGS1, CASK, SLC25A12, EED, GPAA1, CRADD,
PEX11B, SUCLA2, SYNGAP1, SYNJ1, SQSTM1, EIF2B4, EIF2B3, EIF2B2, AP1S2, CACNA1G, BAZ1B, PIGQ, SLC6A5, VAPB, RAB11B, AIMP1, COPB2, PEX16, MED23, MED17, ITM2B, PMPCB, TECR, GABBR2, GTF2IRD1,
ZNF592, PUM1, FRMPD4, MATR3, DNAJC6, RUSC2, TELO2, FIG4, ARNT2, SCO2, RAD50, OPTN, GPHN, SIGMAR1, WARS2, TUBB3, TUBB4A, RNASEH2A, NPC2, MTHFS, ERLIN1, AP4B1, KIF1C, KDM5B, WDR4,
PPARGC1A, AFG3L2, CLP1, B4GAT1, CIT, POLR3A, AP4S1, ERLIN2, MAN1B1, CHP1, TREX1, PNKP, PARK7, NTNG1, CNKSR2, TRAK1, RAB3GAP1, RAB18, RPIA, UNC13A, TNIK, MAPK8IP3, PMPCA, MLC1, PLCB1,
DENND5A, RPGRIP1L, WASHC4, SZT2, ATP13A2, TARDBP, MACF1, SUZ12, SLC39A14, ATP6V0A2, PIGN, AMACR, NUP62, FRRS1L, RAB3GAP2, FBXO7, TXN2, RTTN, NDUFAF3, SAMHD1, PARS2, NECAP1, CHMP2B, SETBP1, CNTNAP2,
AUTS2, ABHD12, SACS, SLC17A5, BSCL2, TBL2, CYFIP2, TPK1, HTRA2, PCLO, DCPS, TBK1, PYCR2, UBQLN2, PNPLA8, SLC45A1, TPRKB, EXOSC3, TRAPPC12, RLIM, CRBN, PIGP, RSRC1, SPG21, HIKESHI,
UFC1, UFM1, WWOX, INPP5K, ADAM22, TREM2, RETREG1, GTPBP2, TRIT1, VPS13C, GDAP2, CC2D1A, NSUN2, DARS2, LINS1, VPS13D, ATAD3A, ACER3, POMGNT1, OSGEP, PEX26, POLR3B, VPS11, GLT8D1, ZC4H2,
FMN2, MCCC1, MFF, FERRY3, SNX14, SCYL1, AARS2, CC2D2A, TRMT5, KCNT1, ALS2, GUF1, ZNF335, MCCC2, IRF2BPL, NSD1, SIL1, ARV1, BCL11B, PINK1, MRPS34, NDUFAF5, MBOAT7, TMEM231, ROGDI,
NARS2, SLC25A22, FBXO31, TCTN2, UBA5, ZC3H14, DHDDS, STN1, PANK2, PGAP1, EDC3, CTC1, OPA3, SPG11, NUBPL, LMAN2L, CLPB, TRIM8, ISCA1, MED25, C19orf12, TRAPPC9, JAM3, RNASEH2C, FAR1,
GFM2, NKX6-2, GPT2, ATAD1, PPP1R15B, WDR73, SERAC1, REPS1, GFM1, TMEM67, RFT1, TIMM50, MARS2, TP53RK, NACC1, TOE1, NUS1, LRRK2, ISCA2, MTFMT, METTL23, TBC1D20, NADK2, MPLKIP, BEAN1,
B3GALNT2, SIK1, CKAP2L, TMTC3, AFG2A, ARX, C9orf72, HEPACAM, TSEN54, SLC13A5, UNC80, SUMF1, NEXMIF, HCN1, NHLRC1, BOLA3, CHCHD10, GTF2H5, SDHAF1, ATXN8, SNORD118, RNU4ATAC, OCLN

UMLS: C4553743
